Papillary fibroblast, Skin
Homo sapiens, CellMarker 2.0

Papers: Lineage Identity and Location within the Dermis Determine the Function of Papillary and Reticular Fibroblasts in Human Skin. The Journal of investigative dermatology 2019 (PMID 30179601) | Integrated Skin Transcriptomics and Serum Multiplex Assays Reveal Novel Mechanisms of Wound Healing in Diabetic Foot Ulcers. Diabetes 2020 (PMID 32763913) | Single cell transcriptomic landscape of diabetic foot ulcers. Nature communications 2022 (PMID 35013299)
Tissue: Skin
Condition: normal

Marker genes (8):
- NTN1 (netrin 1): experiment (PMID 30179601)
- APCDD1 (APC down-regulated 1): experiment (PMID 32763913, 35013299)
- COL23A13: experiment (PMID 35013299)
- COL23A1 (collagen type XXIII alpha 1 chain): experiment (PMID 32763913)
- PTGDS (prostaglandin D2 synthase): experiment (PMID 35013299)
- PDPN (podoplanin): experiment (PMID 30179601)
- DPP4 (dipeptidyl peptidase 4): reported as CD26; experiment (PMID 30179601)
- COL6A1 (collagen type VI alpha 1 chain): experiment (PMID 32763913)
